# phospholipid-hydroperoxide glutathione peroxidase activity

Organism: Bos taurus
Source: Gene Ontology annotations
Aspect: molecular function
Evidence codes: IBA biological aspect of ancestor; IEA electronic annotation; ISS sequence or structural similarity

Catalysis of the reaction: a hydroperoxy polyunsaturated fatty acid + 2 glutathione = a hydroxy polyunsaturated fatty acid + glutathione disulfide + H2O.

Genes annotated directly (2):
- GPX4 (glutathione peroxidase 4): enables, IEA; ISS; IBA
- GPX1 (glutathione peroxidase 1): enables, IEA; ISS

Genes annotated directly: enables, IEA (5):
- PTGES (prostaglandin E synthase)
- MGST3 (microsomal glutathione S-transferase 3)
- GPX2 (glutathione peroxidase 2)
- GSTA1 (glutathione S-transferase alpha 1)
- MGST2 (microsomal glutathione S-transferase 2)

Identifier: GO:0047066
Parent terms: is a peroxidase activity
